PD085306
Homo sapiens, Probes & Drugs

Targets (12):
- PRKCZ (protein kinase C zeta): biochemical pActivity 4.14
- PRKCA (protein kinase C alpha): biochemical pActivity 4.14
- PRKCB (protein kinase C beta): biochemical pActivity 4.14
- PRKD1 (protein kinase D1): biochemical pActivity 4.14
- PRKCG (protein kinase C gamma): biochemical pActivity 4.14
- TOP1 (DNA topoisomerase I): biochemical pActivity 7.58
- PRKCD (protein kinase C delta): biochemical pActivity 4.14
- PRKD3 (protein kinase D3): biochemical pActivity 4.14
- PRKCE (protein kinase C epsilon): biochemical pActivity 4.14
- PRKCI (protein kinase C iota): biochemical pActivity 4.14
- PRKCH (protein kinase C eta): biochemical pActivity 4.14
- PRKCQ (protein kinase C theta): biochemical pActivity 4.14
